Organism: Rattus norvegicus
Source: Rat Genome Database disease ontology annotations
Evidence codes: ISO sequence orthology; ISS sequence or structural similarity

Genes annotated directly (1):
- Bbip1 (BBSome interacting protein 1): ISO from OMIM; ISO from ClinVar PMID:17576681; ISS from MouseDO

Disease: Bardet-Biedl syndrome 18
A Bardet-Biedl syndrome that has material basis in homozygous mutation in the BBIP1 gene on chromosome 10q25.
Identifier: DOID:0110140
Synonyms: BBS18
Parent terms: is a Bardet-Biedl syndrome
